# ZNF433 (zinc finger protein 433)

Organism: Homo sapiens
Source: ChEA3 tissue library, lung
Content: genes co-expressed with the factor in samples of this tissue

Co-expressed genes (300):
MAGI2, FKBP14, C8orf48, RP11-481K16.2, ACTL11P, ADRA1A, RP11-310N16.1, RPL23AP2, LCA5L, RP11-96C23.11, CASP16P, OLA1P3, YBX1P3, PTP4A2, RBMX2P3, HNRNPA1P67, LYPD5, JRK, MYOZ3, SPRYD7, VDAC1P4, TNPO3, FAAP20, ZNF549, ATP1B4,
CDK5RAP1, FAM186A, SYTL4, KLHL27, POU6F1, TMEM78, LA16C-431H6.6, RPL23AP57, CCDC171, LCN15, ACAD8, LRRC49, AGAP12P, CDKL3, LYRM7, ZSCAN25, FAM161B, AC156455.2, FAM209B, ZNF808, ACSM2B, ZNF785, KLK2, SCRG1, RP11-624J6.2,
ZNF568, ZNF415, ZNF525, TRABD2A, BHMT, SLC26A8, CSPG4P12, FTLP6, RP11-64B16.2, TCHP, CSNK1E, EIF1, MTATP6P27, RP11-809N15.3, RP11-80H18.3, SGTB, RP11-466J24.1, ZNF585A, RP11-124D2.7, ZFP14, ZNF559-ZNF177, RP3-340B19.2, AC016549.1, TVP23C, MAP3K13,
RP11-349F21.1, C1orf167, RP11-3M1.3, RBPJP7, ZGRF1, ZBED11, PIGP, FAAP24, RPS11P6, ZIK1, FGF13, RPL35AP31, RP11-480I12.9, TMPRSS11BNL, STH, A4GALT, ELF2, PDE1B, SMIM8, ZNF667, RPS6KL1, ZNF90, BDH1, FRRS1L, GOLGA8R,
TMEM191C, FTLP2, RP5-961K14.2, NENFP1, LLPH, VDAC3, KLHL20, GPHA2, RBPJP5, SMIM14, NKIRAS1, MRPL46, ZNF559, FAM182B, RP3-403A15.1, CTD-2554C21.2, SAA2, CFAP92, RP11-12A20.11, ZRANB3, NDUFAF4P2, CDON, ZNF766, RPL7P2, MRPL34,
FGGY, ZNF548, SLC36A3, CETN4P, POMP, PDE12, SLC2A5, TUNAR, RP11-247I13.3, ZNF788P, AIRIM, TRAJ53, TECRL, AC019109.1, LINC00933, CAMKMT, RP11-366I13.3, UTP11, RP11-388G3.1, SAA1, RP11-362F19.2, CYP17A1, SPATA1, CCDC73, CEACAM8,
ANAPC10P1, PHOX2A, ZNF154, RP11-208P4.1, RILPL1, TPT1P3, DNAI4, TERF1, RP11-9J18.1, TVP23B, ZNF93, MTO1, ZNF844, ZSCAN12, RP11-350O14.18, VSTM2A, ADCY2, RP11-234A1.1, RP11-255I10.1, PIF1, KIAA2012, RP11-226E21.4, NNT, ERVK3-1, NDUFAF4P4,
ZNF480, AC011998.4, RP11-646I6.3, MRE11P1, RP11-588L15.1, RP11-18M17.1, PTPN2P1, ZBTB8B, SAA2-SAA4, FAM221A, RP11-583F2.1, SLC6A20, USP9YP4, RRN3P1, RPL35P8, RP11-789L4.1, ZNF470, TMEM266, ZNF702P, SAYSD1, RP11-134E15.1, GS1-114I9.3, SLC7A14, INIP, ZNF571,
OLFM2, AL355480.1, TPTE2P2, C3orf62, ZNF345, FBXO24, RPS13P2, CFL1P1, SLC52A1, RP11-335F8.2, SLC13A5, KRTAP5-9, PIN1, ZNF557, NFYC, SRSF12, RP11-718B12.5, RP11-111H13.1, CA5A, MTRES1, COMMD3, RP11-325L12.5, ZNF773, RP11-486G15.1, HSPE1P10,
RBM7, ZNF85, ZNF273, ZNF677, EMC4, ZFP82, TMEM68, HSBP1, C18orf32, ZNF529, AC015977.5, HEMK2, CUBN, L3MBTL2, ZNF441, SKP1, POU5F1B, IFT38, COL19A1, ENAM, NUDCD2, RPL3L, ZSCAN26, ATF4P1, ATF4P2,
RNASEH1, PCDHGA8, ZNF391, SDHD, TRAPPC4, SETMAR, ZNF561, ZNF714, NKIRAS2, RP11-457K10.2, USE1, SNX29P2, ZNF429, ZNF675, RP11-567M21.3, FER1L5, CCDC127, ZNF713, ZNF793, PRDM15, MSI1, MED28, KIN, AC010522.1, HAMP,
FAM220A, IFITM3, RP11-504P24.3, ZNF665, SLC30A4, CLDN14, ACTR3C, ESRRG, ZNF544, ANKRD30BP2, EXOC3L2, ZNF321P, RP11-642D6.1, TRAJ23, TRAJ31, CTD-2521M24.4, CCDC144BP, SCN3B, HSD17B2, LAMTOR3, ZNF83, AC005776.1, OR7A5, KRABD5, RP5-1052M9.1
